Set: hsa-miR-3682-3p
Species: Homo sapiens
Database: Harmonizome dataset TargetScan Predicted Nonconserved microRNA Targets
Link: http://www.targetscan.org/cgi-bin/targetscan/vert_70/targetscan.cgi?mirg=hsa-miR-3682-3p
Set type: microRNA
Association: target gene-microRNA associations predicted using nonconserved miRNA seed sequences
Measurement: association by computational motif search

Genes (262):
EVI2A GASK1B ANGPT1 BTN3A1 GPR65 SUCLG2 GRIA4 SULT1C4 IGSF6 RUBCN TRUB1 SCAP AP1B1 GLIPR1L1 DIAPH2 LOC100507462 OPTN DYNC2LI1 BBS4 ATP1A2 BCO1 TMEM63A GORAB TFB1M RALGAPA1
UPP2 ANKLE1 BCAS2 BTN3A2 BTN3A3 NIPA2 PGR PDHA2 CD38 ZNF540 MED31 ARHGEF38 NDFIP2 ZIK1 MASP1 SMARCA2 NAMPT SACK1C FBXL2 MS4A14 SGO1 EFL1 PRKAA1 APRG1 DRC11
FRYL KIF16B USP14 TWSG1 MARK4 QSER1 PPP1R2 TOPORS F13A1 DRC4 NKX6-2 SRP14 ZBBX UBR3 PDGFD PTGR3 ZNF23 KNCN CDH6 SHISA2 ADAM10 RUNX2 PCDH11X LDAH NLRP3
MED12L KCNAB1 NIFK MPPE1 FRMPD4 SPAM1 RFESD ANKRA2 RPA1 OR9Q1 PCDH11Y DNAJC24 VSX1 LARS2 EIF5B OFD1 MAST4 SIK2 ZFP90 API5 PHLDA1 HDDC2 GOLPH3 NKAIN4 COX19
F8 FGF12 SLA2 TACR1 IL1RAP KCNK2 TTC9 NETO1 MAGI1 PARG ZNF280D LARP6 RIMOC1 GHR SENP6 ENTPD1 EML2 STK38L SCARB1 DIAPH3 SLC40A1 MICU3 ZNF235 SEMA6A ANKDD1A
SLC15A5 LEPROT ZC3H11A NME9 TMEM169 SHROOM4 HS2ST1 PCDHB3 HSPBP1 SETD7 LINC02872 MRRF NIF3L1 METTL15 NEDD4L CALB1 ZNF26 JMY HRNR P2RY14 PPT1 ANKRD34B KLF3 OLFML1 SRGN
PLS3 PHF6 ZNF829 DDTL TSLIG3B PRLR CNTNAP3B SOX2 HYPK CHRNB4 PTGER4 FBXO47 SLC35D1 ZNF606 CNTN2 CCDC15 SC5D NKAIN2 PANX2 MPC1 AGPS PNPLA8 SLITRK3 NOP58 SLC6A4
ARHGEF18 CTNNA3 AIRE ZNF736 DLG1 AGPAT5 FHL1 TAF1 JHY HEPACAM2 FNBP1 UTP18 PCDHA2 EN2 ANKUB1 FAXC FAM114A1 ADH4 SPDYE1 TET2 RSPO3 PJA1 DCTN2 TNFRSF11B SLC20A2
AKT3 TMEM218 PLBD2 SLC16A14 PROM1 MRPL35 SULT1E1 PCDH7 LOC730159 DHRS11 LRRC40 GPX5 TIA1 UNC50 STK11 GOLGA6D ZNF500 CIMIP6 FBXL12 OLFM4 FTSJ1 OSBPL9 PPP2R5A CFAP65 MID1
DCTN4 PROSER2 MAGEB16 C1QBP PLA2G5 TPRG1 RSL1D1 GLIPR1L2 USP27X ZNF286A OGFOD1 ZNF286B BMPR1A PEX5 THAP1 DCUN1D5 SCN7A UTRN AFF1 DDC QNG1 CSGALNACT2 PBRM1 MYBPC1 VAMP3
CUL2 CAMK2N2 OSMR ZNF169 USP37 COX18 IMPACT KIF24 ZNF680 SMAD6 NSL1 DHRS9
